Disease: Color Blindness, Blue
Species: Homo sapiens
Database: DisGeNET, curated associations
UMLS: C0155017
Class: Disease or Syndrome

Associated genes (6):
- OPN1SW (opsin 1, short wave sensitive): score 0.74; CTD, ORPHANET, UNIPROT; 3 papers
- CNGA3 (cyclic nucleotide gated channel subunit alpha 3): score 0.30; CTD; 1 papers
- GNAT2 (G protein subunit alpha transducin 2): score 0.30; CTD; 1 papers
- PDE6H (phosphodiesterase 6H): score 0.30; CTD; 1 papers
- ATF6 (activating transcription factor 6): score 0.30; CTD; 1 papers
- CNGB3 (cyclic nucleotide gated channel subunit beta 3): score 0.30; CTD; 1 papers
